iModulon: MmsR iModulon
Species: Pseudomonas aeruginosa PAO1
Database: iModulonDB, dataset precise411
Regulator: PrpR or MmsR
Function: Carnitine catabolism
Category: Amino Acid and Nucleotide Biosynthesis
Overlap with the known regulon: precision 36%, recall 50%
Method: independent component analysis of an RNA expression compendium
Expression variance explained: 0.54%

Member genes:
- PA0744: enoyl-CoA hydratase [Lipid transport and metabolism]
- PA0745: enoyl-CoA hydratase [Lipid transport and metabolism]
- PA0746: acyl-CoA dehydrogenase [Lipid transport and metabolism]
- PA0747: aldehyde dehydrogenase [Energy production and conversion]
- prpB (PA0796): 2-methylisocitrate lyase [Carbohydrate transport and metabolism]
- PA0797: transcriptional regulator [Transcription]
- PA3568: propionyl-CoA synthetase [Lipid transport and metabolism]
- mmsB (PA3569): 3-hydroxyisobutyrate dehydrogenase [Lipid transport and metabolism]
- mmsA (PA3570): methylmalonate-semialdehyde dehydrogenase [Energy production and conversion]
- PA3709: major facilitator superfamily transporter [Amino acid transport and metabolism]
- PA3710: GMC-type oxidoreductase [Amino acid transport and metabolism]
